Phenotype: abnormal hair texture
Species: Rattus norvegicus
Database: Rat Genome Database, Mammalian Phenotype annotations
Description: irregular or unusual appearance of the structure of the hair
Identifier: MP:0002074
Synonyms: coat: hair texture defects; hair texture abnormalities
Parent terms: is a abnormal coat appearance
Child terms with annotated genes: rough coat (2)

Genes whose perturbation gives this phenotype (1):
- Edaradd (EDAR associated via death domain): PMID:15829729

Further genes annotated to more specific terms (2):
Gla Mecp2
